positive regulation of cytoskeleton organization
Escherichia coli K-12, Gene Ontology annotations

Any process that activates or increases the frequency, rate or extent of the formation, arrangement of constituent parts, or disassembly of cytoskeletal structures.

Identifier: GO:0051495
Synonyms: positive regulation of cytoskeleton organisation; up regulation of cytoskeleton organization; up-regulation of cytoskeleton organization; upregulation of cytoskeleton organization
Parent terms: is a positive regulation of organelle organization; is a regulation of cytoskeleton organization
Regulates: positively regulates cytoskeleton organization
Aspect: biological process
Evidence codes: IDA direct assay; IEA electronic annotation

Genes annotated directly (4):
- cbeA (cytoskeleton bundling-enhancing antitoxin CbeA): acts upstream of or within, IDA PMID:22515815 | involved in, IEA
- yagB (orphan antitoxin YagB): involved in, IEA
- yfjZ (putative antitoxin of the YpjF-YfjZ toxin-antitoxin system): involved in, IEA
- yafW (antitoxin of the YkfI-YafW toxin-antitoxin pair): involved in, IEA
